chromosome, centromeric region (GO:0000775)
Homo sapiens, miEAA, GO Annotations indirect mature

microRNAs (703):
hsa-miR-30c-1-3p, hsa-miR-6778-3p, hsa-miR-605-5p, hsa-miR-3616-5p, hsa-miR-4796-3p, hsa-miR-3163, hsa-miR-548c-5p, hsa-let-7e-5p, hsa-miR-2053, hsa-miR-6799-5p, hsa-miR-548b-5p, hsa-miR-7114-5p, hsa-miR-4445-5p, hsa-miR-3135b, hsa-miR-6728-5p, hsa-miR-509-3-5p, hsa-miR-4725-3p, hsa-miR-147a, hsa-miR-367-3p, hsa-miR-548t-5p, hsa-miR-30b-5p, hsa-miR-6788-5p, hsa-miR-7111-3p, hsa-miR-548ac, hsa-miR-4722-3p,
hsa-miR-6732-3p, hsa-miR-330-3p, hsa-miR-4422, hsa-miR-548z, hsa-miR-324-5p, hsa-miR-6747-3p, hsa-miR-4728-5p, hsa-miR-10a-5p, hsa-miR-4657, hsa-miR-34a-5p, hsa-miR-6792-3p, hsa-miR-19b-2-5p, hsa-miR-573, hsa-miR-30c-2-3p, hsa-miR-3929, hsa-miR-3662, hsa-miR-152-3p, hsa-miR-6794-5p, hsa-miR-646, hsa-miR-636, hsa-miR-6511b-3p, hsa-miR-6507-3p, hsa-miR-6746-5p, hsa-miR-6740-5p, hsa-miR-509-5p,
hsa-miR-4779, hsa-miR-221-3p, hsa-miR-6875-3p, hsa-miR-3934-3p, hsa-miR-548w, hsa-miR-5003-3p, hsa-miR-3121-5p, hsa-miR-186-3p, hsa-miR-2115-3p, hsa-miR-4721, hsa-miR-4723-3p, hsa-miR-7160-5p, hsa-miR-4759, hsa-miR-6124, hsa-miR-8081, hsa-miR-6865-3p, hsa-miR-6879-3p, hsa-miR-3689a-3p, hsa-miR-335-3p, hsa-miR-4640-5p, hsa-miR-5683, hsa-miR-186-5p, hsa-miR-744-5p, hsa-miR-6715a-3p, hsa-miR-6771-3p,
hsa-miR-6883-5p, hsa-miR-4278, hsa-miR-621, hsa-let-7a-2-3p, hsa-miR-548am-5p, hsa-miR-15a-5p, hsa-miR-376c-3p, hsa-miR-548a-5p, hsa-miR-203a-3p, hsa-miR-548bb-3p, hsa-miR-3973, hsa-miR-181a-5p, hsa-miR-767-5p, hsa-miR-7106-5p, hsa-miR-383-3p, hsa-miR-6875-5p, hsa-miR-216a-5p, hsa-miR-517-5p, hsa-miR-548o-3p, hsa-miR-562, hsa-miR-4645-3p, hsa-miR-936, hsa-miR-1185-5p, hsa-miR-8054, hsa-miR-6511a-5p,
hsa-miR-6873-5p, hsa-miR-4668-3p, hsa-miR-125b-5p, hsa-miR-6893-3p, hsa-miR-6888-5p, hsa-miR-3689d, hsa-miR-377-3p, hsa-miR-1251-5p, hsa-miR-6766-3p, hsa-miR-23b-3p, hsa-miR-6885-3p, hsa-miR-519d-3p, hsa-miR-4536-5p, hsa-miR-3919, hsa-miR-101-3p, hsa-miR-338-3p, hsa-miR-196a-5p, hsa-miR-4470, hsa-miR-3190-3p, hsa-miR-548ae-5p, hsa-miR-6739-5p, hsa-miR-4711-3p, hsa-miR-550a-3-5p, hsa-miR-548y, hsa-miR-6818-5p,
hsa-miR-769-5p, hsa-miR-7975, hsa-miR-302a-5p, hsa-miR-552-3p, hsa-miR-134-3p, hsa-miR-3689c, hsa-miR-149-3p, hsa-miR-502-3p, hsa-miR-93-5p, hsa-miR-4783-5p, hsa-miR-586, hsa-miR-3140-3p, hsa-miR-4649-3p, hsa-miR-1301-3p, hsa-miR-219b-3p, hsa-miR-525-5p, hsa-miR-548h-5p, hsa-miR-6851-5p, hsa-miR-409-3p, hsa-miR-941, hsa-miR-5681b, hsa-miR-3162-5p, hsa-miR-20a-5p, hsa-miR-6813-3p, hsa-miR-7158-3p,
hsa-miR-5580-3p, hsa-miR-6749-3p, hsa-miR-5187-3p, hsa-miR-1289, hsa-miR-548bb-5p, hsa-miR-10a-3p, hsa-miR-6773-3p, hsa-miR-625-5p, hsa-miR-363-3p, hsa-miR-4782-3p, hsa-miR-6077, hsa-miR-1248, hsa-miR-6798-5p, hsa-miR-6499-3p, hsa-miR-4789-3p, hsa-miR-762, hsa-miR-374c-5p, hsa-miR-6804-5p, hsa-miR-6779-5p, hsa-miR-7161-5p, hsa-miR-1252-3p, hsa-miR-6849-3p, hsa-miR-6822-5p, hsa-miR-520h, hsa-miR-513b-5p,
hsa-miR-202-5p, hsa-miR-3136-3p, hsa-miR-1303, hsa-miR-554, hsa-miR-7-5p, hsa-miR-4797-5p, hsa-miR-4634, hsa-miR-4677-3p, hsa-miR-508-3p, hsa-miR-29c-5p, hsa-miR-187-3p, hsa-miR-297, hsa-miR-6505-5p, hsa-miR-4279, hsa-miR-6750-5p, hsa-miR-3613-3p, hsa-miR-339-5p, hsa-miR-4276, hsa-miR-548ax, hsa-miR-935, hsa-miR-132-3p, hsa-miR-4747-5p, hsa-miR-548aq-5p, hsa-miR-515-3p, hsa-miR-214-3p,
hsa-miR-891a-3p, hsa-miR-30d-5p, hsa-miR-4484, hsa-miR-191-5p, hsa-miR-383-5p, hsa-miR-3619-5p, hsa-miR-578, hsa-miR-365a-5p, hsa-miR-1229-3p, hsa-miR-4756-3p, hsa-miR-548ap-5p, hsa-miR-548l, hsa-miR-182-5p, hsa-miR-4648, hsa-miR-6784-3p, hsa-miR-6847-3p, hsa-miR-30a-5p, hsa-miR-3123, hsa-miR-6769a-3p, hsa-let-7g-5p, hsa-miR-3145-3p, hsa-miR-3613-5p, hsa-miR-449b-3p, hsa-miR-548g-3p, hsa-miR-4691-5p,
hsa-miR-16-5p, hsa-miR-3944-5p, hsa-miR-8071, hsa-miR-6075, hsa-miR-21-5p, hsa-miR-603, hsa-miR-1468-3p, hsa-miR-215-3p, hsa-miR-6826-5p, hsa-miR-376a-3p, hsa-miR-3192-3p, hsa-miR-3199, hsa-miR-185-5p, hsa-miR-3943, hsa-miR-583, hsa-miR-548j-5p, hsa-let-7g-3p, hsa-miR-4282, hsa-miR-5690, hsa-miR-4793-5p, hsa-miR-524-5p, hsa-miR-5583-5p, hsa-miR-548n, hsa-miR-181b-5p, hsa-miR-1306-5p,
hsa-miR-4263, hsa-miR-1296-3p, hsa-miR-6770-3p, hsa-miR-195-5p, hsa-miR-7155-3p, hsa-miR-135a-5p, hsa-miR-548ay-5p, hsa-miR-193a-3p, hsa-miR-5010-3p, hsa-miR-5089-3p, hsa-miR-373-3p, hsa-miR-4524b-3p, hsa-let-7d-5p, hsa-miR-4804-3p, hsa-miR-6878-5p, hsa-miR-6504-3p, hsa-miR-4457, hsa-miR-4267, hsa-miR-100-5p, hsa-miR-548s, hsa-miR-4680-3p, hsa-miR-574-5p, hsa-miR-1296-5p, hsa-miR-1283, hsa-miR-3680-5p,
hsa-miR-135a-3p, hsa-miR-484, hsa-miR-4427, hsa-miR-609, hsa-miR-4446-5p, hsa-miR-497-5p, hsa-miR-548ar-5p, hsa-miR-3908, hsa-miR-424-5p, hsa-miR-4309, hsa-miR-154-5p, hsa-miR-122-5p, hsa-miR-4719, hsa-miR-1827, hsa-miR-3679-3p, hsa-miR-4680-5p, hsa-miR-139-5p, hsa-let-7a-5p, hsa-miR-3198, hsa-miR-452-3p, hsa-miR-4742-3p, hsa-miR-3609, hsa-miR-6769b-3p, hsa-miR-769-3p, hsa-miR-1307-3p,
hsa-miR-4762-5p, hsa-miR-106b-5p, hsa-let-7i-5p, hsa-miR-208a-5p, hsa-miR-20b-5p, hsa-miR-615-3p, hsa-miR-188-3p, hsa-miR-5692a, hsa-miR-1323, hsa-miR-19a-5p, hsa-miR-5009-3p, hsa-miR-140-3p, hsa-miR-103a-3p, hsa-miR-4683, hsa-miR-548i, hsa-let-7c-3p, hsa-miR-4311, hsa-miR-3190-5p, hsa-miR-24-2-5p, hsa-miR-4775, hsa-miR-4467, hsa-miR-1321, hsa-miR-4661-3p, hsa-miR-219a-2-3p, hsa-miR-208b-5p,
hsa-miR-6780a-5p, hsa-miR-26a-1-3p, hsa-miR-3151-3p, hsa-miR-6771-5p, hsa-miR-505-5p, hsa-miR-193b-3p, hsa-miR-4726-5p, hsa-miR-4672, hsa-miR-3148, hsa-miR-548ao-3p, hsa-miR-876-5p, hsa-miR-6731-5p, hsa-miR-548g-5p, hsa-miR-7845-5p, hsa-miR-875-3p, hsa-miR-4448, hsa-miR-449a, hsa-miR-520g-3p, hsa-miR-548o-5p, hsa-miR-548d-5p, hsa-miR-450b-3p, hsa-let-7b-5p, hsa-miR-155-5p, hsa-miR-500b-3p, hsa-miR-5003-5p,
hsa-miR-4271, hsa-miR-765, hsa-miR-532-3p, hsa-miR-4638-5p, hsa-miR-3679-5p, hsa-miR-542-3p, hsa-miR-107, hsa-miR-4428, hsa-miR-3940-3p, hsa-miR-24-1-5p, hsa-miR-149-5p, hsa-miR-136-5p, hsa-miR-205-3p, hsa-miR-548ao-5p, hsa-miR-1225-3p, hsa-miR-6876-3p, hsa-miR-411-5p, hsa-miR-1276, hsa-miR-3119, hsa-miR-655-3p, hsa-miR-4716-5p, hsa-miR-877-3p, hsa-miR-6733-5p, hsa-miR-648, hsa-miR-15b-5p,
hsa-miR-183-3p, hsa-miR-19b-1-5p, hsa-miR-4330, hsa-miR-421, hsa-miR-148b-5p, hsa-miR-6134, hsa-miR-17-5p, hsa-miR-6831-3p, hsa-miR-6874-3p, hsa-miR-6750-3p, hsa-miR-499b-3p, hsa-miR-202-3p, hsa-miR-548d-3p, hsa-miR-593-3p, hsa-miR-6507-5p, hsa-miR-526b-5p, hsa-miR-657, hsa-miR-5584-3p, hsa-miR-559, hsa-miR-4700-3p, hsa-miR-4739, hsa-miR-8085, hsa-miR-1324, hsa-miR-4262, hsa-miR-362-3p,
hsa-miR-205-5p, hsa-miR-2276-3p, hsa-miR-223-5p, hsa-miR-550a-5p, hsa-miR-1277-5p, hsa-miR-483-3p, hsa-miR-548az-5p, hsa-miR-548ad-5p, hsa-miR-8063, hsa-miR-485-5p, hsa-miR-4307, hsa-miR-24-3p, hsa-miR-1178-3p, hsa-miR-130b-5p, hsa-miR-466, hsa-miR-6796-3p, hsa-miR-548u, hsa-miR-31-3p, hsa-miR-218-5p, hsa-miR-27b-5p, hsa-miR-33b-3p, hsa-miR-3126-5p, hsa-miR-138-2-3p, hsa-miR-3167, hsa-miR-4664-5p,
hsa-miR-1272, hsa-miR-298, hsa-miR-365b-5p, hsa-miR-3183, hsa-miR-4798-5p, hsa-miR-320e, hsa-miR-877-5p, hsa-miR-3675-3p, hsa-miR-7973, hsa-miR-133a-5p, hsa-miR-1322, hsa-miR-1911-5p, hsa-miR-432-5p, hsa-miR-323b-3p, hsa-miR-4502, hsa-miR-5585-5p, hsa-miR-6739-3p, hsa-miR-503-5p, hsa-miR-4703-3p, hsa-miR-4524a-5p, hsa-let-7c-5p, hsa-miR-335-5p, hsa-miR-545-5p, hsa-miR-548f-5p, hsa-miR-212-3p,
hsa-miR-5089-5p, hsa-miR-708-5p, hsa-miR-4720-3p, hsa-miR-142-5p, hsa-miR-1260a, hsa-miR-4684-5p, hsa-miR-607, hsa-miR-4643, hsa-miR-6741-3p, hsa-miR-3121-3p, hsa-miR-4778-5p, hsa-miR-944, hsa-miR-4679, hsa-miR-26a-2-3p, hsa-miR-1260b, hsa-miR-590-3p, hsa-miR-5001-5p, hsa-miR-423-3p, hsa-miR-4716-3p, hsa-miR-5196-5p, hsa-miR-6869-5p, hsa-miR-4418, hsa-miR-1976, hsa-miR-4458, hsa-miR-4421,
hsa-miR-3611, hsa-miR-6760-5p, hsa-miR-329-3p, hsa-miR-567, hsa-miR-3168, hsa-miR-4306, hsa-miR-8485, hsa-miR-5581-5p, hsa-miR-593-5p, hsa-miR-342-3p, hsa-miR-548au-3p, hsa-miR-6823-5p, hsa-miR-504-3p, hsa-miR-1266-5p, hsa-miR-92a-3p, hsa-miR-6880-5p, hsa-miR-2355-5p, hsa-miR-548as-5p, hsa-miR-3671, hsa-miR-342-5p, hsa-miR-3622a-3p, hsa-miR-548av-5p, hsa-miR-6757-5p, hsa-miR-6772-3p, hsa-miR-6513-5p,
hsa-miR-4294, hsa-miR-1279, hsa-miR-526b-3p, hsa-miR-26b-5p, hsa-miR-27a-3p, hsa-miR-370-3p, hsa-miR-3688-3p, hsa-miR-3652, hsa-miR-6858-3p, hsa-let-7f-5p, hsa-miR-519e-3p, hsa-miR-3622b-5p, hsa-miR-125b-2-3p, hsa-miR-374a-5p, hsa-miR-4524b-5p, hsa-miR-6720-3p, hsa-miR-6890-3p, hsa-miR-3651, hsa-miR-1281, hsa-miR-32-5p, hsa-miR-4430, hsa-miR-1-3p, hsa-miR-4644, hsa-miR-3689b-3p, hsa-miR-5699-3p,
hsa-miR-2052, hsa-miR-4530, hsa-miR-6805-5p, hsa-miR-665, hsa-miR-4492, hsa-miR-4539, hsa-miR-3189-5p, hsa-miR-6814-5p, hsa-miR-449b-5p, hsa-miR-766-5p, hsa-miR-29c-3p, hsa-miR-320a-3p, hsa-miR-99b-3p, hsa-miR-376b-3p, hsa-miR-6854-5p, hsa-miR-4490, hsa-miR-143-5p, hsa-miR-4425, hsa-miR-4778-3p, hsa-miR-340-5p, hsa-miR-4694-3p, hsa-miR-219a-5p, hsa-miR-6777-3p, hsa-miR-499a-3p, hsa-miR-4714-3p,
hsa-miR-1226-3p, hsa-miR-7844-5p, hsa-miR-5186, hsa-miR-371b-3p, hsa-miR-98-5p, hsa-miR-3153, hsa-miR-5586-5p, hsa-miR-4668-5p, hsa-miR-6838-5p, hsa-miR-30c-5p, hsa-miR-6895-3p, hsa-miR-548au-5p, hsa-miR-148b-3p, hsa-miR-4478, hsa-miR-25-3p, hsa-miR-181d-5p, hsa-miR-3129-3p, hsa-miR-6732-5p, hsa-miR-302f, hsa-miR-4724-5p, hsa-miR-3154, hsa-miR-7113-5p, hsa-miR-3665, hsa-miR-371a-3p, hsa-miR-6727-3p,
hsa-miR-4433a-3p, hsa-miR-6884-5p, hsa-miR-5011-5p, hsa-miR-6080, hsa-miR-548x-5p, hsa-miR-887-5p, hsa-miR-4503, hsa-miR-8086, hsa-miR-3622b-3p, hsa-miR-520d-5p, hsa-miR-99a-3p, hsa-miR-5698, hsa-miR-548h-3p, hsa-miR-425-5p, hsa-miR-4297, hsa-miR-8088, hsa-miR-4491, hsa-miR-34c-5p, hsa-miR-6862-3p, hsa-miR-4713-3p, hsa-miR-1825, hsa-miR-4485-5p, hsa-miR-30b-3p, hsa-miR-7977, hsa-miR-520a-5p,
hsa-miR-6765-3p, hsa-miR-4452, hsa-miR-548ah-5p, hsa-miR-1273h-5p, hsa-miR-6792-5p, hsa-miR-6780b-5p, hsa-miR-3926, hsa-miR-6511a-3p, hsa-miR-548av-3p, hsa-miR-93-3p, hsa-miR-6895-5p, hsa-miR-128-3p, hsa-miR-30e-5p, hsa-miR-22-3p, hsa-miR-610, hsa-miR-576-5p, hsa-miR-6833-5p, hsa-miR-106a-5p, hsa-miR-3127-5p, hsa-miR-222-3p, hsa-miR-1224-3p, hsa-miR-210-3p, hsa-miR-4518, hsa-miR-18a-5p, hsa-miR-494-3p,
hsa-miR-5584-5p, hsa-miR-124-3p, hsa-miR-8052, hsa-miR-548ak, hsa-miR-1233-3p, hsa-miR-548ab, hsa-miR-4524a-3p, hsa-miR-4520-3p, hsa-miR-6782-3p, hsa-miR-181c-5p, hsa-miR-92b-3p, hsa-miR-409-5p, hsa-miR-6793-3p, hsa-miR-4735-5p, hsa-miR-1247-3p, hsa-miR-3138, hsa-miR-2277-3p, hsa-miR-4433b-3p, hsa-miR-299-3p, hsa-miR-5196-3p, hsa-miR-4315, hsa-miR-135b-5p, hsa-miR-148a-5p, hsa-miR-501-3p, hsa-miR-6787-3p,
hsa-miR-328-3p, hsa-miR-4799-5p, hsa-miR-449c-3p, hsa-miR-511-3p, hsa-miR-3605-5p, hsa-miR-4268, hsa-miR-3124-3p, hsa-miR-548aj-5p, hsa-miR-3941, hsa-miR-6867-5p, hsa-miR-4727-3p, hsa-miR-548k, hsa-miR-4455, hsa-miR-548as-3p, hsa-miR-4498, hsa-miR-4446-3p, hsa-miR-548aw, hsa-miR-5007-3p, hsa-miR-4469, hsa-miR-3670, hsa-miR-4790-5p, hsa-miR-1304-3p, hsa-miR-5190, hsa-miR-18b-5p, hsa-miR-375-3p,
hsa-miR-3664-5p, hsa-miR-1184, hsa-miR-192-5p, hsa-miR-1910-3p, hsa-miR-4313, hsa-miR-671-5p, hsa-miR-2113, hsa-miR-150-5p, hsa-miR-20a-3p, hsa-miR-4641, hsa-miR-761, hsa-miR-382-5p, hsa-miR-6782-5p, hsa-miR-148a-3p, hsa-miR-626, hsa-miR-4500, hsa-miR-4323, hsa-miR-4756-5p, hsa-miR-215-5p, hsa-miR-7156-3p, hsa-miR-142-3p, hsa-miR-6785-5p, hsa-miR-493-5p, hsa-miR-4480, hsa-miR-9500,
hsa-miR-1271-3p, hsa-miR-1246, hsa-miR-92a-1-5p
